Phenotype: blood vessel lumenization
Species: Danio rerio
Database: ZFIN single-gene phenotypes, by affected structure or process
Description: The process in which a developing blood vessel forms an endothelial lumen through which blood will flow.
Identifier: GO:0072554
Parent terms: is a endothelial tube morphogenesis; part of blood vessel morphogenesis
Child terms with annotated genes: blood vessel lumen ensheathment (1)
Aspect: biological process

Genes whose perturbation gives this phenotype (10):
- meis1b (Meis homeobox 1 b): (disrupted) y1Tg + MO1-meis1b ZDB-PUB-101108-31
- msna (moesin a): (process quality) is2Tg + MO1-msna ZDB-PUB-100826-21; (process quality) WT + MO1-msna ZDB-PUB-100826-21
- sulf1 (sulfatase 1): (disrupted) s844Tg; sd2Tg + MO3-sulf1 ZDB-PUB-130904-17
- krit1 (KRIT1 ankyrin repeat containing): (process quality) y1Tg + MO1-krit1 + MO2-krit1 (AB) ZDB-PUB-101018-2; (process quality) krit1<ty219c/ty219c>; y1Tg (AB) ZDB-PUB-101018-2
- ccm2l (CCM2 like scaffold protein): (decreased process quality) y1Tg + MO1-ccm2l ZDB-PUB-130129-1
- tnnt2a (troponin T type 2a (cardiac)): (disrupted) s843Tg; sd2Tg + MO1-tnnt2a ZDB-PUB-120807-40; (process quality) tnnt2a<mn0031Gt/mn0031Gt>; is1Tg ZDB-PUB-100826-21
- ptprbl (protein tyrosine phosphatase receptor type B, like): (disrupted) y1Tg + MO1-ptprbl ZDB-PUB-130418-14; (disrupted) y1Tg + MO2-ptprbl ZDB-PUB-130418-14
- ap1g1 (adaptor related protein complex 1 subunit gamma 1): (decreased occurrence) sd2Tg; y1Tg + MO2-ap1g1 ZDB-PUB-170405-7
- cdh5 (cadherin 5): (process quality) y1Tg + MO6-cdh5 ZDB-PUB-100826-21; (process quality) is1Tg + MO6-cdh5 ZDB-PUB-100826-21
- ap1g2 (adaptor related protein complex 1 subunit gamma 2): (decreased occurrence) sd2Tg; y1Tg + MO1-ap1g2 ZDB-PUB-170405-7
